Organism: Homo sapiens
Source: Harmonizome dataset GeneRIF Biological Term Annotations
Set type: biological term
Association: gene-biological term associations from literature-supported statements describing functions of genes
Measurement: association by literature curation

Genes (11):
- ADRB2 (adrenoceptor beta 2)
- ALDH7A1 (aldehyde dehydrogenase 7 family member A1)
- CALCA (calcitonin related polypeptide alpha)
- HMGB1 (high mobility group box 1)
- PDE2A (phosphodiesterase 2A)
- PDE3A (phosphodiesterase 3A)
- PDE4D (phosphodiesterase 4D)
- PDE8B (phosphodiesterase 8B)
- UCHL1 (ubiquitin C-terminal hydrolase L1)
- VASP (vasodilator stimulated phosphoprotein)
- VIP (vasoactive intestinal peptide)

Gene set: pde
